Organism: Xenopus tropicalis
Source: Alliance of Genome Resources disease annotations
Evidence codes: IEA electronic annotation

Associated genes (13):
- cxcl2 (C-X-C motif chemokine ligand 2): implicated via orthology, IEA based on CXCL8 (Hsa)
- cxcl8a (C-X-C motif chemokine ligand 8a gene 1): implicated via orthology, IEA based on CXCL8 (Hsa)
- cxcl8a.2 (C-X-C motif chemokine ligand 8a gene 2): implicated via orthology, IEA based on CXCL8 (Hsa)
- cxcl8b.2 (C-X-C motif chemokine ligand 8b gene 2): implicated via orthology, IEA based on CXCL8 (Hsa)
- ggt1 (gamma-glutamyltransferase 1): marker via orthology, IEA based on GGT1 (Hsa)
- LOC100485927 (toll-like receptor 2 type-2): implicated via orthology, IEA based on TLR2 (Hsa)
- lta (lymphotoxin alpha): implicated via orthology, IEA based on LTA (Hsa)
- mhc2-dab (major histocompatibility complex, class II, DA beta): implicated via orthology, IEA based on HLA-DRB1 (Hsa)
- slc11a1 (solute carrier family 11 member 1): implicated via orthology, IEA based on SLC11A1 (Hsa)
- tlr2 (toll like receptor 2): implicated via orthology, IEA based on TLR2 (Hsa)
- tlr6 (toll like receptor 6): implicated via orthology, IEA based on TLR1 (Hsa)
- tnf (tumor necrosis factor): implicated via orthology, IEA based on TNF (Hsa)
- XB5889249 (provisional ortholog of toll like receptor 1): implicated via orthology, IEA based on TLR1 (Hsa)

Further genes annotated to more specific terms (14):
cfb, LOC100497762, dmbt1l, LOC100491968, mhc2-daa, LOC108646250, LOC101734099, LOC100497914, mbl2, LOC116406716, LOC100492134, LOC100492966, c3, tap2

Disease: leprosy
A primary bacterial infectious disease that results in infection located in superficial peripheral nerves, located in skin, located in mucous membranes of the upper respiratory tract, located in anterior chamber of the eyes, or located in testes, has material basis in Mycobacterium leprae, which is transmitted by aerosol spread from infected nasal secretions to exposed nasal and oral mucosa. The infection has symptom skin lesions, has symptom sensory loss, has symptom motor loss and has symptom eye damage.
Identifier: DOID:1024
Synonyms: Hansen's disease; Hansen disease; Leprosies; TLR1-RELATED CONDITION
Parent terms: is a primary bacterial infectious disease; is a testicular disease; is a eye disease; is a peripheral nervous system disease; is a Mycobacterium Infections; is a upper respiratory tract disease
Child terms with annotated genes: lepromatous leprosy (12); Paucibacillary Leprosy (2)
